Organism: Homo sapiens
Source: DoRothEA
Confidence scale: A (highest, curated) to E (lowest, predicted from motifs or co-expression)

Confidence C, positive mode of regulation (28):
- PTPRS (protein tyrosine phosphatase receptor type S)
- KPNA6 (karyopherin subunit alpha 6)
- EXOC4 (exocyst complex component 4)
- ARID1A (AT-rich interaction domain 1A)
- FAAP20 (FA core complex associated protein 20)
- TCF12 (transcription factor 12)
- MSI2 (musashi RNA binding protein 2)
- DST (dystonin)
- KANSL1 (KAT8 regulatory NSL complex subunit 1)
- EML2 (EMAP like 2)
- ARID1B (AT-rich interaction domain 1B)
- PABIR3 (PABIR family member 3)
- KDM4C (lysine demethylase 4C)
- DEPDC5 (DEP domain containing 5, GATOR1 subcomplex subunit)
- XPO7 (exportin 7)
- IGF1 (insulin like growth factor 1)
- UBE2H (ubiquitin conjugating enzyme E2 H)
- TNRC6B (trinucleotide repeat containing adaptor 6B)
- PHF21A (PHD finger protein 21A)
- CREBBP (CREB binding lysine acetyltransferase)
- MOV10L1 (Mov10 like RNA helicase 1)
- TEAD1 (TEA domain transcription factor 1)
- SND1 (staphylococcal nuclease and tudor domain containing 1)
- NFIA (nuclear factor I A)
- TP53BP1 (tumor protein p53 binding protein 1)
- CREB3L2 (cAMP responsive element binding protein 3 like 2)
- CMIP (c-Maf inducing protein)
- ZFP36L1 (ZFP36 like 1 zinc finger CCCH-type)

Transcription factor: ATF7 (activating transcription factor 7)
